# MP_DECREASED_PAIRED_PULSE_FACILITATION

Organism: Mus musculus
Source: MSigDB 2026.2.Mm, Mammalian Phenotype Ontology

reduction in the response of central synapses when activated twice in rapid succession; indicative of defects in short-term plasticity due to lack of increase of neurotransmitter release at the second stimulus

Members (25):
Sct, Atxn1, Camk2a, Usp14, Snap25, Lrrtm3, Uchl1, Lynx1, Rims1, Grik3, Ip6k1, Grm4, Mapk9, Rbfox3, Pdzd8, Htr1a, Rnf112, Vdac3, Fbxl20, Pfn2, Grik2, Stxbp5l, Ank2, Chrm1, Rock2

Exact source: MP:0002920
